Organism: Rattus norvegicus
Source: Rat Genome Database, Mammalian Phenotype annotations

Genes whose perturbation gives this phenotype (2):
- Cntnap2 (contactin associated protein 2): PMID:30126973
- Nrg1 (neuregulin 1): PMID:21620900

Further genes annotated to more specific terms (2):
- Nrxn1 (neurexin 1)
- Fmr1 (fragile X messenger ribonucleoprotein 1)

Phenotype: abnormal habituation
anomaly in the process in which there is a progressive decline of behavioral response probability with a repetitive stimulus
Identifier: MP:0011617
Parent terms: is a abnormal nonassociative learning
Child terms with annotated genes: abnormal habituation to a new environment (2)
